Phenotype: Clumsiness
Species: Homo sapiens
Database: Human Phenotype Ontology gene annotations
Description: Lack of physical coordination resulting in an abnormal tendency to drop items or bump into objects.
Identifier: HP:0002312
Parent terms: is a Abnormality of coordination

Genes with this phenotype in their diseases (102):
- AASS (aminoadipate-semialdehyde synthase): Hyperlysinemia (ORPHA:2203, occasional); hyperlysinemia (OMIM:238700, 1/2)
- ACOX1 (acyl-CoA oxidase 1): Mitchell syndrome (OMIM:618960)
- ACTA1 (actin alpha 1, skeletal muscle): Childhood-onset nemaline myopathy (ORPHA:171439, frequent)
- AFF2 (ALF transcription elongation factor 2): FRAXE intellectual disability (ORPHA:100973, frequent)
- ALDH3A2 (aldehyde dehydrogenase 3 family member A2): Sjögren-Larsson syndrome (ORPHA:816, very rare)
- ALG13 (ALG13 UDP-N-acetylglucosaminyltransferase subunit): ALG13-CDG (ORPHA:324422, occasional)
- AQP4 (aquaporin 4): megalencephalic leukoencephalopathy with subcortical cysts 4, remitting (OMIM:620448, 2/2); Megalencephalic leukoencephalopathy with subcortical cysts (ORPHA:2478, occasional)
- ARSA (arylsulfatase A): Metachromatic leukodystrophy, adult form (ORPHA:309271, frequent); Metachromatic leukodystrophy, juvenile form (ORPHA:309263, frequent); Metachromatic leukodystrophy, late infantile form (ORPHA:309256, frequent)
- ASAH1 (N-acylsphingosine amidohydrolase 1): Spinal muscular atrophy-progressive myoclonic epilepsy syndrome (ORPHA:2590, frequent)
- ATP2B3 (ATPase plasma membrane Ca2+ transporting 3): X-linked non progressive cerebellar ataxia (ORPHA:314978, frequent)
- ATP7B (ATPase copper transporting beta): Wilson disease (ORPHA:905, very frequent)
- ATXN3 (ataxin 3): Machado-Joseph disease type 1 (ORPHA:276238, frequent); Machado-Joseph disease type 3 (ORPHA:276244, frequent); Machado-Joseph disease type 2 (ORPHA:276241, frequent)
- BCKDK (branched chain keto acid dehydrogenase kinase): branched-chain keto acid dehydrogenase kinase deficiency (OMIM:614923, 12/15)
- BSND (barttin CLCNK type accessory subunit beta): Bartter syndrome type 4 (ORPHA:89938, occasional)
- CACHD1 (cache domain containing 1): Davis-Wells syndrome (OMIM:621566, 1/4)
- CAPN3 (calpain 3): autosomal recessive limb-girdle muscular dystrophy type 2A (OMIM:253600, 2/6)
- CAV3 (caveolin 3): Distal myopathy, Tateyama type (ORPHA:488650, occasional)
- CHD8 (chromodomain helicase DNA binding protein 8): intellectual developmental disorder with autism and macrocephaly (OMIM:615032, 1/1)
- CLCN1 (chloride voltage-gated channel 1): Thomsen and Becker disease (ORPHA:614, occasional)
- CLCNKA (chloride voltage-gated channel Ka): Bartter syndrome type 4 (ORPHA:89938, occasional)
- CLCNKB (chloride voltage-gated channel Kb): Bartter syndrome type 4 (ORPHA:89938, occasional)
- CLN5 (CLN5 lysosomal BMP synthase): neuronal ceroid lipofuscinosis 5 (OMIM:256731)
- CLN8 (CLN8 transmembrane ER and ERGIC protein): neuronal ceroid lipofuscinosis 8 northern epilepsy variant (OMIM:610003); Northern epilepsy (ORPHA:1947, frequent)
- CLTC (clathrin heavy chain): intellectual developmental disorder, autosomal dominant 56 (OMIM:617854, 1/12)
- CMPK2 (cytidine/uridine monophosphate kinase 2): Bilateral striopallidodentate calcinosis (ORPHA:1980, occasional)
- CWF19L1 (CWF19 like cell cycle control factor 1): autosomal recessive spinocerebellar ataxia 17 (OMIM:616127, 1/1); Autosomal recessive cerebellar ataxia due to CWF19L1 deficiency (ORPHA:453521, frequent)
- DARS2 (aspartyl-tRNA synthetase 2, mitochondrial): Leukoencephalopathy with brain stem and spinal cord involvement-high lactate syndrome (ORPHA:137898, frequent)
- DCC (DCC netrin 1 receptor): Familial congenital mirror movements (ORPHA:238722, frequent)
- DEAF1 (DEAF1 transcription factor): Intellectual disability-epilepsy-extrapyramidal syndrome (ORPHA:468620, occasional)
- DNAL4 (dynein axonemal light chain 4): Familial congenital mirror movements (ORPHA:238722, frequent)
- DNM1L (dynamin 1L): encephalopathy, lethal, due to defective mitochondrial peroxisomal fission 1 (OMIM:614388, 1/1)
- FDXR (ferredoxin reductase): multiple mitochondrial dysfunctions syndrome 9B (OMIM:620887, 1/1)
- FXN (frataxin): Friedreich ataxia (ORPHA:95, frequent)
- GALC (galactosylceramidase): Late-infantile/juvenile Krabbe disease (ORPHA:206443, frequent); Adult Krabbe disease (ORPHA:206448, occasional)
- GALT (galactose-1-phosphate uridylyltransferase): Classic galactosemia (ORPHA:79239, occasional)
- GJB1 (gap junction protein beta 1): X-linked progressive cerebellar ataxia (ORPHA:1175, frequent)
- GPRC5B (G protein-coupled receptor class C group 5 member B): megalencephalic leukoencephalopathy with subcortical cysts 3 (OMIM:620447, 3/3); Megalencephalic leukoencephalopathy with subcortical cysts (ORPHA:2478, occasional)
- GRIN2A (glutamate ionotropic receptor NMDA type subunit 2A): Developmental and epileptic encephalopathy with spike-wave activation in sleep (ORPHA:725, occasional)
- HAX1 (HCLS1 associated protein X-1): Kostmann syndrome (OMIM:610738, 2/2)
- HEPACAM (hepatic and glial cell adhesion molecule): megalencephalic leukoencephalopathy with subcortical cysts 2B, remitting, with or without impaired intellectual development (OMIM:613926, 6/18); Megalencephalic leukoencephalopathy with subcortical cysts (ORPHA:2478, occasional)
- HNRNPA1 (heterogeneous nuclear ribonucleoprotein A1): distal myopathy 3 (OMIM:610099); HNRNPA1-related adult-onset distal myopathy (ORPHA:399086, frequent)
- HTT (huntingtin): Huntington disease (ORPHA:399, frequent)
- JAM2 (junctional adhesion molecule 2): Bilateral striopallidodentate calcinosis (ORPHA:1980, occasional)
- KBTBD13 (kelch repeat and BTB domain containing 13): Childhood-onset nemaline myopathy (ORPHA:171439, frequent)
- KCNA1 (potassium voltage-gated channel subfamily A member 1): Episodic ataxia type 1 (ORPHA:37612, frequent)
- KCNC3 (potassium voltage-gated channel subfamily C member 3): Spinocerebellar ataxia type 13 (ORPHA:98768, occasional)
- KDM4B (lysine demethylase 4B): intellectual developmental disorder, autosomal dominant 65 (OMIM:619320, 1/9)
- KLHL41 (kelch like family member 41): Childhood-onset nemaline myopathy (ORPHA:171439, frequent)
- LRRC7 (leucine rich repeat containing 7): autosomal dominant intellectual developmental disorder 77 (OMIM:621415, 2/2)
- MAN2B1 (mannosidase alpha class 2B member 1): Alpha-mannosidosis, infantile form (ORPHA:309282, occasional); Alpha-mannosidosis, adult form (ORPHA:309288, occasional)
- MAPT (microtubule associated protein tau): Progressive supranuclear palsy-progressive non-fluent aphasia syndrome (ORPHA:240112, occasional)
- MECR (mitochondrial trans-2-enoyl-CoA reductase): dystonia, childhood-onset, with optic atrophy and basal ganglia abnormalities (OMIM:617282, 1/7)
- MICU1 (mitochondrial calcium uptake 1): proximal myopathy with extrapyramidal signs (OMIM:615673, 1/1)
- MLC1 (modulator of VRAC current 1): Megalencephalic leukoencephalopathy with subcortical cysts (ORPHA:2478, occasional)
- MORC2 (MORC family CW-type zinc finger 2): Charcot-Marie-Tooth disease axonal type 2Z (OMIM:616688, 1/4)
- MPZ (myelin protein zero): Roussy-Lévy syndrome (ORPHA:3115, frequent)
- MSL2 (MSL complex subunit 2): Karayol-Borroto-Haghshenas neurodevelopmental syndrome (OMIM:620985, 1/1)
- MYORG (myogenesis regulating glycosidase): Bilateral striopallidodentate calcinosis (ORPHA:1980, occasional)
- MYPN (myopalladin): Childhood-onset nemaline myopathy (ORPHA:171439, frequent)
- NAA60 (N-alpha-acetyltransferase 60, NatF catalytic subunit): Bilateral striopallidodentate calcinosis (ORPHA:1980, occasional)
- NEB (nebulin): Childhood-onset nemaline myopathy (ORPHA:171439, frequent)
- NKX2-1 (NK2 homeobox 1): Brain-lung-thyroid syndrome (ORPHA:209905, occasional)
- NR4A2 (nuclear receptor subfamily 4 group A member 2): intellectual developmental disorder with language impairment and early-onset DOPA-responsive dystonia-parkinsonism (OMIM:619911, 1/2)
- NTN1 (netrin 1): Familial congenital mirror movements (ORPHA:238722, frequent)
- PAK3 (p21 (RAC1) activated kinase 3): intellectual developmental disorder, X-linked 30 (OMIM:300558, 2/2)
- PANK2 (pantothenate kinase 2): Atypical pantothenate kinase-associated neurodegeneration (ORPHA:216873, very rare)
- PDGFB (platelet derived growth factor subunit B): Bilateral striopallidodentate calcinosis (ORPHA:1980, occasional)
- PDGFRB (platelet derived growth factor receptor beta): Bilateral striopallidodentate calcinosis (ORPHA:1980, occasional)
- PDHA1 (pyruvate dehydrogenase E1 subunit alpha 1): pyruvate dehydrogenase E1-alpha deficiency (OMIM:312170, 1/1)
- PLA2G6 (phospholipase A2 group VI): autosomal recessive Parkinson disease 14 (OMIM:612953, 1/2); PLA2G6-related neurodegeneration, adult-onset (ORPHA:199351, frequent)
- PMP22 (peripheral myelin protein 22): Roussy-Lévy syndrome (ORPHA:3115, frequent)
- POLR3A (RNA polymerase III subunit A): Tremor-ataxia-central hypomyelination syndrome (ORPHA:447896, frequent)
- PPP2R5C (protein phosphatase 2 regulatory subunit B'gamma): Houge-Janssens syndrome 4 (OMIM:621185, 1/1)
- PRNP (prion protein (Kanno blood group)): Inherited Creutzfeldt-Jakob disease (ORPHA:282166, frequent); Huntington disease-like 1 (ORPHA:157941, occasional)
- PSAP (prosaposin): Metachromatic leukodystrophy, adult form (ORPHA:309271, frequent); Metachromatic leukodystrophy, juvenile form (ORPHA:309263, frequent); Metachromatic leukodystrophy, late infantile form (ORPHA:309256, frequent)
- RAB32 (RAB32, member RAS oncogene family): Parkinson disease 26, autosomal dominant, susceptibility to (OMIM:620923, 1/1)
- RAD51 (RAD51 recombinase): Familial congenital mirror movements (ORPHA:238722, frequent)
- RNF125 (ring finger protein 125): Tenorio syndrome (OMIM:616260, 1/6)
- RNF168 (ring finger protein 168): RIDDLE syndrome (ORPHA:420741, occasional)
- RRP12 (ribosomal RNA processing 12 homolog): Bilateral striopallidodentate calcinosis (ORPHA:1980, occasional)
- SCO2 (synthesis of cytochrome C oxidase 2): Autosomal recessive axonal Charcot-Marie-Tooth disease due to copper metabolism defect (ORPHA:521411, frequent)
- SDHA (succinate dehydrogenase complex flavoprotein subunit A): neurodegeneration with ataxia and late-onset optic atrophy (OMIM:619259, 1/3)
- SKOR2 (SKI family transcriptional corepressor 2): Valence-Farazi cerebellar ataxia syndrome (OMIM:621386, 7/9)
- SLC20A2 (solute carrier family 20 member 2): Bilateral striopallidodentate calcinosis (ORPHA:1980, occasional)
- SLC22A5 (solute carrier family 22 member 5): Systemic primary carnitine deficiency (ORPHA:158, very frequent)
- SLC2A3 (solute carrier family 2 member 3): Huntington disease (ORPHA:399, frequent)
- SLC39A14 (solute carrier family 39 member 14): hypermanganesemia with dystonia 2 (OMIM:617013, 1/9)
- SLC52A2 (solute carrier family 52 member 2): Brown-Vialetto-van Laere syndrome 2 (OMIM:614707)
- SLC52A3 (solute carrier family 52 member 3): Brown-Vialetto-van Laere syndrome 1 (OMIM:211530)
- SPTAN1 (spectrin alpha, non-erythrocytic 1): neuronopathy, distal hereditary motor, autosomal dominant 11 (OMIM:620528, 1/1)
- SQSTM1 (sequestosome 1): Distal myopathy, Welander type (ORPHA:603, frequent)
- SYNE1 (spectrin repeat containing nuclear envelope protein 1): Autosomal recessive ataxia, Beauce type (ORPHA:88644, occasional)
- TIA1 (TIA1 cytotoxic granule associated RNA binding protein): Distal myopathy, Welander type (ORPHA:603, frequent)
- TPM2 (tropomyosin 2): Childhood-onset nemaline myopathy (ORPHA:171439, frequent)
- TPM3 (tropomyosin 3): Childhood-onset nemaline myopathy (ORPHA:171439, frequent)
- TPP1 (tripeptidyl peptidase 1): autosomal recessive spinocerebellar ataxia 7 (OMIM:609270, 1/6); Childhood-onset autosomal recessive slowly progressive spinocerebellar ataxia (ORPHA:284324, frequent)
- TSHB (thyroid stimulating hormone subunit beta): Isolated thyroid-stimulating hormone deficiency (ORPHA:90674, occasional)
- TTN (titin): Tibial muscular dystrophy (ORPHA:609, occasional)
- TTPA (alpha tocopherol transfer protein): Ataxia with vitamin E deficiency (ORPHA:96, frequent); familial isolated deficiency of vitamin E (OMIM:277460, 1/1)
- TWNK (twinkle mtDNA helicase): mitochondrial DNA depletion syndrome 7 (hepatocerebral type) (OMIM:271245)
- UBE3A (ubiquitin protein ligase E3A): Angelman syndrome (OMIM:105830, very frequent)
- XPR1 (xenotropic and polytropic retrovirus receptor 1): Bilateral striopallidodentate calcinosis (ORPHA:1980, occasional)
